# dorsolateral part of Med

Organism: Mus musculus
Source: Enrichr library Allen Brain Atlas
Set type: genes expressed above or below the brain average in a brain structure
Resource: http://www.brain-map.org/

Up-regulated or higher (301):
Aadacl4, Acr, Agtr2, Aktip, Alpk2, Als2, Amtn, Angptl6, Appl2, Arhgap5, Arhgef19, Asb7, Atp2a3, B3galnt2, B3gnt5, Batf2, Bcas1, Btg1, C11ORF94, C16ORF54, C19ORF45, C1ORF158, C3ORF20, C3ORF58, C4ORF51,
C9ORF116, C9ORF173, C9ORF64, Casq2, Casr, Cbln1, Cbln3, Ccdc38, Ccdc42, CCL3L3, Ccr2, Ccr7, Cdcp1, Cdh15, Cdkl1, Celsr1, Cenpp, Cep295nl, Cep68, Cep70, Chchd7, Chd7, Chn2, Chpf, Chtf18,
CLCA4, Cldn14, Cldn23, Cnksr3, Commd2, Coxfa4l2, Ctbs, Gip, Cyp7a1, Cyth3, Dact1, Dbx1, Ddx52, Dhrs13, Dipk1c, Dlx4, Dmgdh, Dmxl1, Dpf3, Dtna, Dydc1, Eif4e2, Elmod2, En2, Epha2,
Erc1, ERVFRD-1, Esrrb, Esrrg, Exph5, Fam107a, Fam107b, Fam185a, Fastkd2, Fbxo24, Fcgbp, Fgf20, Fgf7, Fmr1, Ftmt, Fut9, G2e3, G6pdx, Gabrp, Gdf10, Ggcx, Ghrh, Gli2, Glp2r, Gng13,
Golim4, Gpat3, Gpr139, Gpr3, Gpr65, Gtpbp8, Has3, Hbegf, Hccs, Hddc2, Hdhd3, Hey2, Hfm1, Hlx, Hnf4g, Hoxc9, Hsd11b1, Dap, Il16, Il7r, Inca1, Insc, Ints6, Iqcf5, Irf6,
Itgax, Itgb1bp1, Kcna7, Kcnj1, Kdelr2, KIAA2026, Klk4, Kpna2, Lats1, Nrl, Lcp2, Lhfpl3, Lhx1, Lipi, Lipt2, Lmx1a, LOC100507656, Lpxn, Lrat, Lrrc26, Lrrc3c, Lvrn, Map3k14, Mapkbp1, Mecom,
Mill2, Mmp24, Morn5, Mrgprf, Mrpl10, Mrpl34, Mrpl41, Msrb3, Mto1, Mybpc3, Myom2, Ndufb2, Neurod1, Neurog2, Nexn, Nhlrc1, Nod1, Nog, Npas3, Nup214, Ocel1, Odf1, Ofd1, Olfm4, Olig3,
Opa3, Opn3, Or1l8, OR3A3, Or4k1, OR7A17, Osm, Ovch2, Pabir2, Pank2, Patl1, Pax5, Pax7, Pbx1, Pcdhb5, Pcdhgb2, Pcgf5, Pcp2, Pcsk6, Pde12, Pde5a, Pdpn, Pdzd7, Pgm5, Phex,
Phf8, Pikfyve, Pilrb1, Pin4, Pjvk, Pla2g4d, Plat, Plxdc1, Pnma5, Pogk, Polg2, Prap1, Prdm16, Prop1, Prss37, Prss50, Ptpra, Qrsl1, Rad51c, Ralgps1, Rassf10, Rbms1, Rccd1, Rcor2, Rlim,
Rnf128, Ro60, Rpain, Rpl7l1, Rps6ka1, Rras, Rrm2, Rtkn2, S100a4, S100a9, Saxo6, Scarf1, Sec31b, Sele, Selenbp1, Serpina9, Slc10a1, Slc10a3, Slc22a4, Slc25a15, Slc30a5, Slc37a4, Slc46a2, Slc4a5, Slc9a3,
Slf1, Smarcd2, Smc1a, Sox11, Spag6, Spatc1, Spg21, Stk17b, Stk31, Sucnr1, Taf5, Tas1r1, Tatdn3, Tbc1d19, Tcf15, Tet3, Timp4, Tjp2, Tmem202, Tmem216, Tmem71, Tmem80, Tnfsf18, Trim10, Trim50,
Trim72, Tspan12, Tssk2, Ttk, Txlng, Tysnd1, Uaca, Ube2u, Ugt2a2, Ugt8a, Usp43, Vamp3, Vgll1, Vwce, Wasf3, Wdfy4, Wnt3, Wwox, Xkr9, Yipf2, Zcchc2, Zfp787, Zik1, ZNF384, ZNF780B,
Zscan10

Down-regulated or lower (300):
Eef1b2 Fkbp6 Clec10a Srpx2 Sfxn2 Comt Snd1 Ufsp1 Stmn1 Reep3 C3ORF52 Ccl24 Fkbp10 Ywhab Ces4a Arr3 Utp15 Arpc1b Mbl2 ZNF483 Padi6 Cdkn2c Pdia3 Ssh3 Rps19
Espl1 Cul7 Frat1 ZNF334 Epcam Anpep Aurka Rnase13 Ripply3 CLEC18B Npy1r Rcn3 Atp8a1 Prdm9 Rp9 Scn3b Vma22 Smc5 Sncg Parp9 Nucb2 Gprc5a Tspan10 Nfu1 Rsu1
Eef1g Samsn1 Sspn F10 Rps15 Paox Pcyox1 Hsd3b7 Arhgef16 Proc OR2T8 Mettl8 Cdc14b Arhgef1 Prkar1b Tmem59 Necab2 Gabrb1 Psmb8 Cpne6 Zbtb8b Uqcrc1 Mtmr10 Slc26a2 Mpg
Gk5 Egfl7 Sncaip Capza3 Gng2 Gnpat Mis12 C21ORF59 Eddm3b Kdm4b Dync1li1 Cbx7 Rpl5 Slc15a2 Gpr82 Slc14a2 Nlrp2 Ddb2 Pam Cyld Kcnb1 Tmpo Smurf1 Hnrnpd Dusp26
Mrpl30 Cyb5b Il4 Il10rb Sds C1d Stk32c Hsd17b4 Usp11 Ltf Myl6 LOC728392 Dcxr Zdbf2 Pcdh1 Psmd3 Sltm Atp6v0a4 Twsg1 Gnb2 Fermt2 Pde6a Slc8a1 Kifc1 Matn4
Ifrd2 Itga11 Dctn2 Vwa5a Lrrc42 Acad10 Pex12 Eif4ebp2 Sec63 Tcaf1 Tmem176b Smpdl3b Plpp2 Nop56 Galr1 Anxa13 Ctsh Vps28 B4galt3 Cd5 Pgap1 Lmbr1 Tacr3 Mfap2 Dsc2
Rasgrp2 Prrc1 Uhrf1 Grin3a Nme3 Hyal3 Rnf185 Adcyap1 Cxcl13 Tgfb1i1 Zxdc Nemp1 Cnot10 Ly6h Fancl Aspdh Col25a1 Pou2f2 Eya2 Amhr2 Yipf4 Polr1g Rps21 Ppm1m F2rl2
Pqbp1 Cnmd Exosc7 Gsto2 Agbl3 Sh3gl3 Ndn P2ry12 Marcksl1 Fbp2 Cd86 N4bp2l1 Fermt1 Lgals12 Acp2 Aldob Enox1 Arhgap19 Rpl6 Gpr85 Carm1 Hbs1l Kif2c B3galnt1 Gck
Fmo1 Ciao3 Trpm6 Smtn P3h3 Pgrmc1 Dlx6 Llgl2 Parvg Aldh3a2 Pnliprp2 Dph3 Anks4b Rps23 Kcnv2 Trim63 Dnajb12 Hap1 Accs C10ORF54 Serpinb12 Bnip2 Wdr6 Ppef2 Lsm6
Cmas Cav3 Six3 Slc47a1 Rpl8 Dhcr7 Arf6 Sgce Ifnar1 Eipr1 Fcf1 Il34 Nudt16 Armc5 Crh Rps25 Crtac1 Ptprn Baiap3 Cwf19l1 Cdc42ep2 Ppp1r16a Aspn Lipc Cib2
Cntnap2 Cep63 Arg1 Sult1c2 Vps54 Cd1d1 Araf Lyplal1 Arhgap4 Ntrk1 Fblim1 Col22a1 Lmbrd1 Crisp2 Atp11b Cpne5 Gtf3c5 Krtcap3 Snx11 Fstl5 C9ORF43 Bcl2l2 CYP3A5 Rhbdd2 Rpl11
Shmt1 Washc1 Rps2 Psme1 Senp7 REG1A Nadsyn1 Chst1 Xpo1 Entpd5 Pdlim7 Lyrm2 Myl6b Add1 Smpd3 Pde4b Fbxo10 Marveld1 Evl Mtif2 Syngr3 S100pbp Klhl5 Ect2 Dhx30
